microRNA set: ZFAND2A
Species: Homo sapiens
Database: miEAA, NPInter precursor

microRNAs (1):
- hsa-mir-6807
